# chromosomal duplication syndrome

Organism: Danio rerio
Source: Alliance of Genome Resources disease annotations
Evidence codes: IEA electronic annotation

A chromosomal disease that has material basis in extra copies of a chromosomal region.

Associated genes (2):
- nqo1 (NAD(P)H dehydrogenase, quinone 1): implicated via orthology, IEA based on NQO1 (Hsa)
- zrsr2 (zinc finger (CCCH type), RNA-binding motif and serine/arginine rich 2): implicated via orthology, IEA based on ZRSR2 (Hsa)

Further genes annotated to more specific terms (70):
gata1b, sdsl, meis3, gdi2, gart, dyrk1aa, bnip1b, ctss2.1, cbsb, rplp0, sod1, fabp3, fmr1, synj1, actr1b, itsn2b, brip1, ctss1, dscaml1, pknox2, rcan1b, arpc4, gata1a, mmp9, napba,
arpc4l, dcc, hnmt, snap25a, igfbp3, meis1a, mthfd1b, tuba1a, rcan1a, meis2a, dbn1, neo1a, cbsa, hspd1, ctss2.2, itsn1, srr, pcnt, dop1a, dyrk1b, ctssl, napbb, fxr2, pofut2, dyrk3,
bnip1a, dop1b, ercc3, meis1b, srsf4, reln, ihhb, ercc2, pknox1.2, rcan3, itsn2a, dyrk1ab, pknox1.1, mthfr, dscama, neo1b, mthfd1a, ihha, snap25b, mecp2

Identifier: DOID:0060429
Synonyms: chromosomal duplication; chromosomal duplications; chromosome duplication; chromosome duplications
Parent terms: is a chromosomal disease; is a syndrome; is a Chromosome Aberrations
Child terms with annotated genes: syndromic X-linked intellectual disability Lubs type (1); syndactyly type 1 (2); Trisomy (67)
